Organism: Caenorhabditis elegans
Source: Alliance of Genome Resources disease annotations
Evidence codes: IEA electronic annotation

Associated genes (1):
- snr-6 (putative small nuclear ribonucleoprotein E): implicated via orthology, IEA based on SNRPE (Hsa)

Disease: hypotrichosis 1
A hypotrichosis that has material basis in a autosomal dominant mutation of the APCDD1 gene on chromosome 18p11.22.
Identifier: DOID:0110698
Synonyms: APCDD1-RELATED CONDITION; hereditary generalized hypotrichosis simplex; hereditary generelized hypotrichosis simplex; hereditary hypotrichosis simplex; HHS; HTS
Parent terms: is a autosomal dominant disease; is a hypotrichosis
